TCF25
Homo sapiens, Enrichr library Enrichr Submissions TF-Gene Coocurrence

Set type: genes that most often occur with a transcription factor in gene lists submitted by users
Resource: http://amp.pharm.mssm.edu/Enrichr

Genes (299):
ACTB, ACTG1, ACTN1, ACTN4, AHNAK, ALDOA, ANKRD11, ANXA2, ANXA5, AP2M1, APLP2, APP, ARF1, ARF4, ARHGDIA, ARPC2, ATF4, ATP1A1, ATP1B1, ATP2A2, ATP5F1A, ATP5F1B, ATP5F1C, ATP5PB, ATP6AP1,
ATP6V0D1, B2M, BHLHE40, BRD2, BSG, BTG1, CALM1, CALM2, CALR, CANX, CAPNS1, CAPZB, CCT2, CCT3, CD63, CD81, CDKN1A, CFL1, CIRBP, CKB, CLTC, CNBP, COX4I1, COX6A1, COX6B1,
COX8A, CS, CSDE1, CST3, CSTB, CTDSP2, CTNNB1, CTSB, CTSD, DDIT4, DDOST, DDR2, DDX17, DDX5, DHX15, DNPEP, DPYSL2, DSTN, DYNC1H1, DYNLL1, EDF1, EEF1A1, EEF1B2, EEF1D, EEF1G,
EEF2, EGR1, EIF1, EIF3G, EIF3L, EIF4A1, EIF4A2, EIF4B, EIF4G1, EIF4G2, EIF4H, EIF5, EIF5A, ENO1, EPRS1, FASN, FAU, FLNA, FLNB, FTH1, GAPDH, GARS1, GLG1, GNAI2, GNAS,
GNB1, GPI, GPX4, GRN, GSTP1, H2AZ1, H3-3B, HINT1, HMGN1, HNRNPA2B1, HNRNPAB, HNRNPC, HNRNPH1, HNRNPK, HNRNPM, HNRNPU, HOOK1, HOOK2, HSP90AA1, HSP90AB1, HSP90B1, HSPA5, HSPA8, HSPA9, HSPB1,
HSPD1, ITM2B, ITM2C, JUN, KLC1, KLF6, KPNB1, LAMP1, LASP1, LDHA, LDHB, LGALS1, LMNA, LRIG1, MAGED1, MALAT1, MATR3, MDH2, MIF, MLF2, MORF4L2, MRPL41, MRPS12, MRPS7, MTCH1,
MYH9, MYL6, NACA, NAP1L1, NAPSA, NCOA3, NCOR2, NFKBIA, NOP53, NPM1, NUCLEOLIN, OAZ1, P4HB, PABPC1, PARK7, PCBP2, PDPK1, PEBP1, PFDN5, PFKP, PFN1, PGAM1, PGK1, PIGQ, PITRM1,
PKM, PKN1, POLR1G, PPIA, PPP2R1A, PRDX1, PRDX2, PRDX5, PRKAR1A, PRKCSH, PRMT1, PRNP, PSAP, PSMA7, PSMB4, PSMC5, PTBP1, PTMA, PUF60, PXDN, RABAC1, RAC1, RACK1, RAN, RBM39,
RHOC, RPL10, RPL10A, RPL11, RPL12, RPL13, RPL13A, RPL14, RPL15, RPL18, RPL19, RPL22, RPL27, RPL27A, RPL28, RPL3, RPL31, RPL35, RPL37A, RPL38, RPL4, RPL5, RPL6, RPL7A, RPL8,
RPL9, RPLP0, RPLP1, RPLP2, RPN2, RPS10, RPS11, RPS13, RPS14, RPS15, RPS15A, RPS16, RPS18, RPS19, RPS2, RPS20, RPS21, RPS24, RPS25, RPS27A, RPS28, RPS29, RPS3, RPS5, RPS6,
RPS8, RPS9, RPSA, RTN4, S100A10, SARAF, SAT1, SERBP1, SERF2, SET, SKP1, SLC25A3, SLC25A5, SLC38A2, SLC3A2, SPARC, SQSTM1, SRRM2, SRSF1, SRSF2, SRSF5, TAGLN2, TECR, TMBIM6, TMSB10,
TPI1, TPM1, TPT1, TRAF3, TSC22D1, TTC3, TUBA1A, TUBA1B, TUBB, TUBB3, TUBB4B, TXNIP, UBC, VCP, VDAC1, VIM, WDR1, YBX1, YWHAB, YWHAE, YWHAG, YWHAQ, YWHAZ, ZFP36L1
